Gene set: Buruli ulcer
Species: Homo sapiens
Database: Enrichr library Rare Diseases GeneRIF ARCHS4 Predictions
Set type: genes associated with a disease
Resource: https://www.ncbi.nlm.nih.gov/gene/about-generif

Genes (200):
OGFRL1 SIRPB1 SECTM1 TLR1 MNDA SLC12A9 PTPRJ FGL2 CLEC12A PTPRE TNFRSF10C RPS6KA1 FCGR3B CR1 SLC11A1 STK40 HRH2 NIBAN1 RNF149 SIRPA TLR8 BCL6 ARHGAP9 PROK2 IGSF6
FPR2 CYBB FFAR2 TLR6 LILRB2 ADGRE3 LRRK2 MMP25 CXCR1 VASP IL17RA PLBD1 EHBP1L1 NCF4 ADAM8 PILRA FCGR1BP LAPTM5 GNAI2 ARRB2 EFHD2 NFAM1 RELT COTL1 C5AR1
ITGAM MGAT1 JAML NOD2 APOBEC3A PPP1R18 THEMIS2 STAT6 ARHGAP30 DENND3 DYSF GCA ZDHHC18 CYTH4 MXD1 CEACAM3 GMIP CXCR2 PTAFR CPPED1 VSIR MPEG1 OSCAR ABTB1 SIRPB2
GPSM3 TBXAS1 LILRB3 KCNE3 CTSS ITGAX CD14 FCN1 CLEC7A MAP3K3 SLC6A6 CCR3 SIGLEC9 FPR1 FCGR3A ADGRE2 CD300LB SSH2 ARAP1 AP5B1 HCLS1 P2RY13 BACH1 GLT1D1 ALOX5
TREML2 PPM1M TCIRG1 CDC42SE1 HLA-E SLC43A2 TMEM154 LITAF DOK3 SPI1 RASGRP4 VNN2 RARA MSRB1 CD300E RXRA AQP9 FRAT1 CLEC4E FGR SIGLEC5 STX11 LCP1 IL1R2 RIPOR2
IL6R XPO6 R3HDM4 HLA-B PRKCD IFNGR2 MYO9B MEFV LILRA2 TMEM71 MYD88 LRRC25 TRIM25 TLR2 HK3 ACSL1 ADGRE5 NCF2 IRAK3 WIPF1 FMNL1 PLCB2 NCF1B IGF2R RASSF2
AOAH NLRC4 LYN ITM2B PIK3R5 NCF1 PLEKHO2 TMEM127 PREX1 TNFRSF1B CCR1 NCF1C CSF2RB APOBR TLR4 CHST15 LILRA6 NBEAL2 TREML4 CFP ATG16L2 ADGRG3 WAS ARHGAP27 SBNO2
FAM157A SELPLG AC018755.18 NADK MYO1F TREM1 TYMP LIPN FCGR2C MCL1 SMAP2 C19orf38 CSF3R NPL DPEP2 SIGLEC14 ELF4 HCK LRP10 SLC12A6 GLIPR2 LILRA1 PLXNC1 EVI2B NAMPT
